Organism: Homo sapiens
Source: Enrichr library Azimuth 2023
Set type: marker genes of a cell type
Resource: https://azimuth.hubmapconsortium.org/

Genes (9):
SPARC, COL3A1, MGP, COL1A2, IGFBP7, SFRP2, C1S, MMP2, IGFBP6

Gene list: Lung V2 (HLCA)-ann Level 4-Adventitial Fibroblasts
